# Regulatory T (Treg) cell, Undefined, Undefined

Organism: Homo sapiens
Source: CellMarker 2.0
Tissue: Undefined
Condition: Undefined

Marker genes (1):
- FOXP3 (forkhead box P3): experiment (PMID 32878747)

Papers: Tumor-Infiltrating Regulatory T-cell Accumulation in the Tumor Microenvironment Is Mediated by IL33/ST3 Signaling. Cancer immunology research 2020 (PMID 32878747)
